GO term: cell surface receptor signaling pathway
Species: Dictyostelium discoideum
Database: Gene Ontology annotations
Description: The series of molecular signals initiated by an extracellular ligand binding to a receptor located on the cell surface. The pathway ends with regulation of a downstream cellular process, e.g. transcription.
Identifier: GO:0007166
Synonyms: cell surface receptor linked signal transduction; cell surface receptor linked signaling pathway; cell surface receptor linked signalling pathway
Parent terms: is a signal transduction
Child terms with annotated genes: enzyme-linked receptor protein signaling pathway (1); Notch signaling pathway (3); smoothened signaling pathway (2); cytokine-mediated signaling pathway (2); purinergic nucleotide receptor signaling pathway (10); cell surface receptor signaling pathway via STAT (12)
Aspect: biological process
Evidence codes: IEA electronic annotation; IGI genetic interaction; IMP mutant phenotype

Genes annotated directly (2):
- tgrB1 (IPT/TIG domain-containing protein): involved in, IGI with tgrC1, rapgapB (directly regulates cell-cell recognition; part of aggregation involved in sorocarp development) PMID:27307293
- erkB (ERK subfamily protein kinase): involved in, IMP (has input UniProtKB:P13773; part of response to cAMP) PMID:8631932

Genes annotated directly: involved in, IEA (22):
- carA-1 (G-protein-coupled receptor)
- carA-2 (G-protein-coupled receptor)
- carB (G-protein-coupled receptor)
- carC (G-protein-coupled receptor)
- carD (G-protein-coupled receptor)
- crlA (G-protein-coupled receptor family protein)
- crlB (G-protein-coupled receptor family protein)
- crlC (G-protein-coupled receptor family protein)
- crlE (G-protein-coupled receptor family protein)
- crlF (G-protein-coupled receptor family protein)
- crlG (G-protein-coupled receptor family protein)
- fscA (G-protein-coupled receptor family protein)
- fscD (G-protein-coupled receptor family protein)
- fslB (G-protein-coupled receptor family protein)
- fslC (G-protein-coupled receptor family protein)
- fslG (G-protein-coupled receptor family protein)
- fslH (G-protein-coupled receptor family protein)
- fslJ-1 (G-protein-coupled receptor family protein)
- fslJ-2 (G-protein-coupled receptor family protein)
- fslL (G-protein-coupled receptor family protein)
- lrlA (G-protein-coupled receptor family protein)
- rpkA (G-protein-coupled receptor family protein)

Further genes annotated to more specific terms (20):
cudA, DDB_G0272999, p2xA, commd7, tsuA, gpt1, DDB_G0290073, lvsF, dstA, psenB, DDB_G0279767, dstB, dstC, gcA, psenA, splB, DDB_G0286627, DDB_G0293846, drkA, dstD
